# BROXYQUINOLINE

Organism: Homo sapiens
Source: DGIdb

Targets (5):
- HSP90AA1 (heat shock protein 90 alpha family class A member 1): DTC
- IDH1 (isocitrate dehydrogenase (NADP(+)) 1): DTC
- KDM4A (lysine demethylase 4A): DTC
- KDM4E (lysine demethylase 4E): DTC
- TP53 (tumor protein p53): DTC
